H3K4me1 skeletal muscle myoblast hg19
Homo sapiens, Enrichr library ENCODE Histone Modifications 2015

Set type: genes marked by a histone modification in a cell type, from ChIP-seq
Resource: http://genome.ucsc.edu/ENCODE/downloads.html

Genes (2000):
A2M, AADAT, ABCA2, ABCA7, ABCC10, ABCD1, ABCG1, ABCG2, ABHD14A, ABHD14A-ACY1, ABHD14B, ABHD6, ABHD8, ABLIM3, ABR, ABRA, ACAD9, ACADVL, ACCS, ACKR3, ACSS1, ACTMAP, ACYP1, ADAMTS15, ADAMTS17,
ADAMTS20, ADAMTS3, ADCY3, ADGB, ADGRB3, ADGRE5, ADGRG6, ADIPOR1, ADORA3, AEN, AGAP2-AS1, AGBL2, AGBL5, AGFG1, AGXT, AIFM2, AIRE, AIRIM, AK3, AKAP12, AKR1B15, AKR1C2, AKR1C3, AKT3, ALG1L2,
ALG9, ALKBH8, ALOX5AP, ALPK3, AMBRA1, AMIGO1, AMIGO3, AMPD1, AMT, ANGPTL1, ANGPTL2, ANGPTL4, ANGPTL7, ANKRD18DP, ANKRD19P, ANKRD24, ANKRD26, ANKRD29, ANKRD53, ANTXR1, ANXA2P2, ANXA7, ANXA9, AOC3, AOX1,
AP1B1, AP4S1, APC, APLN, APLNR, APOBEC2, APOBEC3H, APOC1, APOC1P1, APOC3, APOD, APOE, APOL2, APP, ARG2, ARGLU1, ARHGAP22, ARHGEF37, ARHGEF39, ARHGEF6, ARID5A, ARL2, ARL2-SNX15, ARL5A, ARMC3,
ARMCX3, ARMH1, ARPIN, ARPIN-AP3S2, ART1, ARTN, AS3MT, ASB16, ASB18, ASCC1, ASPHD1, ATG16L2, ATG7, ATL3, ATOH1, ATP13A3, ATP1A1-AS1, ATP1B2, ATP2A1, ATP2C1, ATP5F1D, ATP6V0B, ATP6V0E2, ATP6V1G2, ATP7B,
ATP8B2, ATRX, ATXN7L3, AVIL, AVPR1B, B3GALT5-AS1, B3GNT9, B4GALT3, BAG1, BATF2, BBC3, BBS2, BBX, BCAM, BCKDK, BCL2, BCL2A1, BCL7B, BCL9, BCO1, BCO2, BCOR, BCRP2, BDNF, BEND3,
BEST1, BEST3, BEX2, BFSP1, BGLAP, BICDL3P, BICRAL, BIK, BIN3, BLOC1S5, BLOC1S5-TXNDC5, BMERB1, BMP6, BNC1, BORCS7, BORCS7-ASMT, BPI, BRD1, BRF1, BRICD5, BRMS1, BRWD1-AS1, BRWD3, BSCL2, BSG,
BTN2A1, C10orf67, C10orf71, C10orf88, C10orf95, C11orf52, C11orf86, C12orf42, C15orf62, C18orf32, C19orf33, C19orf44, C19orf48P, C1orf115, C1orf54, C1QL4, C1QTNF2, C1QTNF3, C1S, C20orf141, C20orf204, C22orf39, C2orf15, C3AR1, C3orf62,
C4BPB, C4orf51, C5orf24, C5orf52, C6orf132, C6orf62, C6orf89, C8G, C8orf48, C9orf50, CA12, CABLES1, CACNB4, CALCA, CALCRL, CALHM3, CALHM4, CALR3, CAPG, CAPS, CAPS2, CASQ1, CATSPERD, CBLN3, CBR3,
CBX8, CC2D2A, CCDC106, CCDC13, CCDC141, CCDC146, CCDC163, CCDC175, CCDC180, CCDC184, CCDC186, CCDC28B, CCDC39, CCDC62, CCDC69, CCL20, CCL24, CCN4, CCN5, CCNA1, CCNB1, CCNDBP1, CCNJL, CCR1, CCRL2,
CD109, CD14, CD24, CD320, CD4, CD58, CD8A, CDC20B, CDC42EP5, CDC7, CDCP2, CDH17, CDHR4, CDK2, CDK2AP1, CDKAL1, CDKL1, CEMP1, CENPS, CENPS-CORT, CES4A, CETN4P, CETP, CFAP161, CFAP210,
CFAP300, CFAP52, CFAP53, CFAP73, CFAP91, CFAP95, CFD, CFP, CGNL1, CGREF1, CH25H, CHCHD10, CHEK1, CHGB, CHMP2A, CHMP3, CHMP4A, CHMP5, CHRNB3, CHRNE, CHRNG, CIART, CIDEA, CIITA, CILP,
CILP2, CIMAP1C, CIMAP3, CIRSR, CISH, CIZ1, CKLF, CKLF-CMTM1, CKM, CLDN4, CLDN7, CLDND1, CLDND2, CLEC3B, CLIC3, CLMP, CLN5, CLXN, CMAHP, CMKLR2, CMTM3, CMTM6, CNIH3, CNN1, CNPY1,
CNPY3, CNTF, CNTN5, COA7, COG5, COL13A1, COL21A1, COL22A1, COL23A1, COL24A1, COL2A1, COL4A5, COL8A2, COLCA1, COLGALT2, COLQ, COMMD7, COQ10A, CORO6, COX6C, COXFA4L2, CPA1, CPA6, CPEB1, CPNE4,
CPT1B, CPT1C, CPT2, CRACR2A, CRADD, CREB3L4, CREG2, CRIP3, CROCC, CROT, CRY2, CSE1L, CSF2, CSNK1E, CSPP1, CTPS1, CTRB1, CTRB2, CTTNBP2, CUL2, CWC27, CX3CL1, CXCL1, CXCL5, CXCL8,
CXCR3, CXXC1P1, CYB561D2, CYB5R5, CYBA, CYP24A1, CYP27B1, CYP2J2, CYP39A1, CYTL1, DAAM2, DAB2IP, DAPK3, DAPL1, DBNDD2, DCAF4, DCDC2B, DCPS, DDIT4L, DDX1, DDX28, DDX56, DDX60, DECR1, DEDD2,
DEPDC5, DGAT2, DGAT2L6, DGKA, DGKB, DGKZ, DHCR7, DHDH, DHH, DHRS11, DHRS13, DHX58, DIRC1, DIS3L, DISC2, DISP2, DKFZp451B082, DKFZP566F0947, DKK2, DLAT, DLC1, DLX5, DMD, DMRT2, DMRTA1,
DMRTA2, DNAH12, DNAH3, DNAI1, DNAI3, DNAJB12, DNAJC15, DNAJC18, DNAJC6, DNALI1, DNASE1L2, DNLZ, DNMBP-AS1, DOHH, DPAGT1, DPEP1, DPM2, DPM3, DPY19L2P3, DPY19L2P4, DPYSL3, DRC4, DRP2, DTNA, DTNBP1,
DYNC1I2, DYNLT3, DYNLT5, EBI3, EBP, ECT2, EDC4, EDNRA, EEF1AKMT3, EFCAB11, EFCAB6, EGF, EGOT, EID1, EID3, EIF2B3, ELF1, ELK4, ELOF1, ELOVL3, ELP2, EMB, EMX2OS, EN1, ENKUR,
ENO3, ENPEP, ENPP2, EPDR1, EPHA7, EPM2A, EPN1, EPSTI1, ERAP2, ERCC1, EREG, ERG, ERICH5, ERVMER34-1, ESM1, ESR1, ESX1, ETFA, ETNPPL, ETS2, ETV2, EVC2, EVI2A, EVI2B, EVL,
EVX2, EXD1, EXD2, EXOC6, EXOC7, EXOSC10, EXOSC6, EXOSC8, F10, F2RL1, F2RL2, F2RL3, F3, FADD, FAIM, FAM124A, FAM133A, FAM167B, FAM174B, FAM180A, FAM184B, FAM201A, FAM216A, FAM219B, FAM222B,
FAM225A, FAM225B, FAM234B, FARSA, FAT4, FAXDC2, FBL, FBLN7, FBXL15, FBXL22, FBXO16, FBXO4, FCAMR, FCER1G, FCGRT, FCHSD1, FCRLA, FDX2, FDXACB1, FERMT3, FGD3, FGF1, FGF14, FGF8, FGFBP3,
FHL2, FIGNL1, FITM1, FKBP11, FKBP7, FKBP9, FLI1, FLII, FLJ35946, FLJ45983, FLNB, FLT3LG, FMOD, FNTB, FOXO4, FOXRED2, FOXS1, FPR1, FREM3, FRK, FRMD8, FRZB, FSD1, FSD2, FUBP1,
FYTTD1, FZD5, GAB3, GABRA2, GABRR1, GADL1, GALC, GALNT3, GALNT5, GARIN2, GAS2L2, GATA6, GBP2, GCC1, GCFC2, GDE1, GDPD3, GDPGP1, GEMIN2, GEMIN5, GGA1, GGACT, GGT1, GGT5, GGT7,
GGTA1P, GHDC, GJC3, GLIPR1L1, GLIS3, GLMP, GLRX2, GLYATL1, GMIP, GNG8, GNMT, GOLM1, GORASP2, GOT1L1, GPC5, GPD1, GPD2, GPHN, GPN3, GPR101, GPR132, GPR135, GPR137, GPR152, GPR173,
GPR20, GPR21, GPR62, GPR83, GPRC5C, GPX1, GPX7, GRAMD1C, GRAMD2B, GRIA2, GRID2, GRIP1, GRM8, GSDMC, GSDME, GSPT1, GSTM4, GSTO1, GTF3A, GTF3C6, GTPBP2, GTPBP3, GTPBP8, GTSF1L, GULP1,
GUSBP5, GXYLT1, H1-1, H1-2, H2AC12, H2BC10, H3C7, H4C1, H4C13, H4C2, H4C3, HAND2, HAND2-AS1, HAP1, HAPLN1, HAPLN2, HAPLN3, HAUS7, HCG25, HCST, HDAC1, HDLBP, HEMK2, HENMT1, HEPHL1,
HERC6, HES4, HEXIM1, HILPDA, HIVEP3, HJV, HMBS, HMGA1P7, HNMT, HNRNPUL1, HOGA1, HOPX, HPCAL4, HPD, HPDL, HSD11B1L, HSD17B14, HSD17B2, HSF2BP, HSF4, HSPA1L, HSPA2, HSPB1, HUWE1, HYAL2,
HYI, HYKK, HYPK, ICAM4, IDS, IER3, IFI27L2, IFI30, IFI35, IFI44, IFI44L, IFI6, IFIH1, IFNAR2, IFRD1, IFRD2, IFT172, IFT43, IGF2BP3, IGFBP3, IGFBP5, IGFBP6, IGSF9, IKBKB, IKBKG,
IL10, IL11RA, IL1B, IL20RB, IL2RG, IL31RA, IL6, IL6R, IL7R, INAVA, INGX, INHA, INHBE, INPP1, INPP5J, INTS2, INTU, IPO5, IQCK, IRF9, ISG20, ISM2, ITGA10, ITGA2, ITGAE,
ITGAX, ITGB1BP2, ITM2C, IVD, JCHAIN, JMJD8, JSRP1, JTB, KANK4, KATNAL1, KATNAL2, KCNE3, KCNF1, KCNH4, KCNJ10, KCNJ18, KCNK2, KCNK5, KCNK6, KCNQ5, KCNT1, KCNT2, KDELR3, KDM2B, KDM5B,
KDR, KHK, KIAA0040, KIAA0408, KIAA1191, KIF16B, KIF3A, KISS1, KISS1R, KLC3, KLF9, KLHL3, KLHL33, KLHL40, KLHL41, KLRG2, KNSTRN, KPNA1, KPRP, KPTN, KRR1, KRT31, KRTAP1-1, KRTAP1-5, KRTCAP2,
KTI12, L3MBTL2, LACC1, LACTB, LAMA5, LAMB2, LARP1, LARS2, LAT2, LBX1-AS1, LCE2A, LCE3A, LCN8, LDB3, LDHA, LEKR1, LEMD1, LEMD3, LENEP, LENG9, LGALS1, LGALS3, LGALS9C, LHX6, LIFR,
LIMS2, LINC-PINT, LINC00092, LINC00114, LINC00173, LINC00184, LINC00189, LINC00313, LINC00324, LINC00339, LINC00460, LINC00482, LINC00518, LINC00547, LINC00626, LINC00652, LINC00685, LINC01530, LINC01588, LINC02694, LINC02872, LINC02902, LINC02908, LINC02913, LINC02915,
LMBRD1, LMNTD2, LMO1, LMO7, LMOD1, LMOD3, LNPK, LOC100128054, LOC100128164, LOC100128288, LOC100128640, LOC100128714, LOC100128993, LOC100129250, LOC100129427, LOC100129931, LOC100130197, LOC100130581, LOC100131208, LOC100131726, LOC100131733, LOC100132987, LOC100133461, LOC100134259, LOC100188947,
LOC100192426, LOC100233209, LOC100271832, LOC100271836, LOC100287177, LOC100288432, LOC100289509, LOC100505478, LOC100505483, LOC100505622, LOC100505633, LOC100505678, LOC100505681, LOC100505702, LOC100505715, LOC100505782, LOC100505933, LOC100506013, LOC100506085, LOC100506178, LOC100506229, LOC100506314, LOC100506368, LOC100506428, LOC100506469,
LOC100506474, LOC100506548, LOC100506895, LOC100507055, LOC100507300, LOC100507346, LOC100507410, LOC100507495, LOC100507600, LOC100616530, LOC100628307, LOC100652759, LOC100652768, LOC100653515, LOC146336, LOC148709, LOC149086, LOC149773, LOC201651, LOC257396, LOC282997, LOC283299, LOC284276, LOC284751, LOC284798,
LOC284801, LOC284837, LOC286189, LOC389332, LOC400940, LOC401463, LOC402160, LOC441177, LOC494558, LOC641518, LOC643037, LOC643723, LOC644714, LOC646268, LOC646324, LOC646999, LOC647946, LOC727915, LOC728819, LOC729609, LOC729911, LOC729950, LOC730227, LOC79015, LOC90834,
LPAR5, LPIN2, LPXN, LRAT, LRATD2, LRFN5, LRP2, LRRC14B, LRRC15, LRRC23, LRRC28, LRRC46, LRRC71, LRRC73, LRRIQ1, LRRK2, LRRN3, LRRN4CL, LRTM2, LTC4S, LURAP1, LYPD1, LYPD5, LYPD6B, LYPLAL1,
LYSMD2, LZTFL1, MACROH2A1, MACROH2A2, MAGI2, MAL, MAN2A2, MAP1LC3B2, MAP1LC3C, MAP2K2, MAP2K6, MAP6, MAP7, MAPKAP1, MAPKAPK3, MAPRE3, MARCHF10, MARCHF8, MARK1, MB21D2, MBD2, MBNL2, MCAT, MCCC2, MCF2L,
MCU, MDFIC, MDK, MDP1, MED15, MED24, MEFV, MEI1, MESP1, METTL1, METTL27, METTL4, MFAP2, MFAP5, MFGE8, MFSD1, MFSD2B, MGARP, MGC15885, MGC27382, MGP, MIAT, MICU1, MICU2, MIDEAS,
MIMS1, MIR1248, MIR1249, MIR1276, MIR128-1, MIR1288, MIR138-1, MIR148B, MIR152, MIR1539, MIR155, MIR17, MIR181A2HG, MIR185, MIR18A, MIR1908, MIR190B, MIR1915HG, MIR195, MIR199A1, MIR19A, MIR20A, MIR23A, MIR23AHG, MIR24-2,
MIR25, MIR27A, MIR298, MIR301B, MIR3143, MIR3151, MIR3160-2, MIR3178, MIR3191, MIR3199-1, MIR3199-2, MIR323B, MIR338, MIR3646, MIR3648-1, MIR3650, MIR3651, MIR3664, MIR3678, MIR3684, MIR3687, MIR378D2, MIR3913-1, MIR3921, MIR3939,
MIR3978, MIR4257, MIR4270, MIR4322, MIR4426, MIR4434, MIR4439, MIR4482, MIR4500HG, MIR4530, MIR4536-1, MIR4638, MIR4642, MIR4645, MIR4678, MIR4681, MIR4687, MIR4715, MIR4727, MIR4740, MIR4748, MIR4773-1, MIR4773-2, MIR486-1, MIR497,
MIR575, MIR583, MIR589, MIR591, MIR596, MIR609, MIR641, MIR657, MIR676, MIR9-2, MIR93, MIR99A, MIRLET7F1, MIRLET7F2, MISO1, MKLN1, MKS1, MLF1, MLIP, MLKL, MLST8, MLX, MMACHC, MMP15, MMP16,
MMP19, MMP3, MNAT1, MNMIP1, MNS1, MOCS2, MON1A, MORC2, MORN4, MOV10, MPND, MPP2, MPP7, MPZL3, MR1, MROH6, MRPL10, MRPL11, MRPL16, MRPL22, MRPL24, MRPL28, MRPL37, MRPL46, MRPL52,
MRPS11, MRPS15, MRPS2, MRPS21, MRS2, MSL1, MSLN, MSLNL, MSS51, MT1A, MT1L, MT1M, MT3, MTARC1, MTCL3, MTERF1, MTHFD1L, MTHFS, MTMR11, MTMR7, MTNR1B, MTX1, MTX3, MUSTN1, MX1,
MYBPHL, MYH1, MYH2, MYL11, MYL7, MYLK2, MYLK3, MYO1C, MYO3B, MYO7A, MYOM3, MYOZ1, NACAD, NAGA, NAGLU, NAGPA, NAP1L2, NAXD, NCOA4, NDC80, NDP, NDST1, NDUFA13, NDUFB2, NDUFB8,
NDUFC2, NDUFC2-KCTD14, NEB, NECTIN3-AS1, NEIL3, NEK3, NEK5, NFE2, NFKBIL1, NHLRC1, NHSL1-AS1, NIPAL1, NIPAL2, NISCH, NKX2-5, NLRP1, NMRAL2P, NMU, NOAZFP, NOD2, NOL12, NOLC1, NOVA2, NPBWR1, NPEPL1,
NPHP1, NPL, NPM2, NPNT, NPR1, NPR3, NPRL2, NR0B1, NR1H3, NR1I2, NR2E1, NR2F2, NRAS, NREP, NRG4, NRGN, NRIP2, NRP2, NRSN2, NSD1, NSMF, NSUN4, NT5C1A, NTF3, NTN3,
NUDT13, NUDT17, NUP43, NUP62CL, NUPR1, NWD1, OARD1, OAS2, OASL, OBSCN, ODF2, ONECUT1, OR1F2P, OR51T1, OSGIN2, OTUB1, OVCA2, OXCT1, OXER1, P2RX6, P2RX6P, P2RY1, P3H2, P3H3, PA2G4P4,
PACC1, PADI2, PAFAH1B3, PAFAH2, PAIP1, PAK6-AS1, PALM2AKAP2, PALMD, PAN3-AS1, PANK1, PAQR6, PARM1, PARN, PARP11, PARP6, PARVG, PASK, PBLD, PCARE, PCBD1, PCDH10, PCDH15, PCDHGC3, PCDHGC5, PCLAF,
PCNA, PCOTH, PCYOX1L, PDCD1LG2, PDE7B, PDE9A, PDGFRL, PDIA3P1, PDIA5, PDK2, PDK4, PDLIM2, PDP2, PDZD7, PDZD9, PDZK1, PEAK3, PERP, PEX11A, PEX11G, PEX2, PEX5, PF4, PF4V1, PFDN1,
PFDN5, PGAM2, PGAP4, PGRMC2, PGS1, PHF8, PHKG1, PHOSPHO2, PHOSPHO2-KLHL23, PHYHD1, PHYHIPL, PIANP, PID1, PIERCE1, PIGS, PIK3IP1, PIM2, PIP, PIP4P2, PKD1L1-AS1, PKHD1, PKIA, PLA2G4B, PLA2G5, PLAGL1,
PLAUR, PLCD1, PLCD4, PLD1, PLEKHA1, PLEKHH2, PLEKHN1, PLEKHS1, PLIN5, PLLP, PLPP2, PLPP4, PLRG1, PLSCR3, PLXNB2, PMEL, PMFBP1, PNKP, PNMA8A, PNP, PNPLA2, PNPLA4, PNPLA7, PODNL1, POFUT4,
POGLUT1, POLB, POLE2, POLR1B, POLR2J3, POLR3B, PON2, POP5, POPDC1-AS1, PPCS, PPID, PPM1M, PPP1CA, PPP1R14B, PPP1R15B, PPP1R36, PPP1R3G, PPP1R42, PPP2R5B, PPT1, PRADC1, PRCP, PRDM1, PRDM6, PRDX4,
PRELID3A, PRELP, PRKAG1, PRKAG2, PRKAR1A, PRKAR1B, PRO0611, PROCR, PRP4K, PRR14L, PRRG4, PRRT4, PRSS35, PRSS53, PSAT1, PSCA, PSMD8, PSMG2, PSORS1C2, PSTK, PSTPIP2, PTBP2, PTCHD1, PTGDS, PTGER3,
PTGIR, PTH1R, PTH2R, PTN, PTP4A1, PTPA, PTPN13, PTPN22, PTPRU, PTPRVP, PXDNL, PXK, PXT1, PYDC1, PYM1, QPCT, QTRT1, R3HDM2, RAB19, RAB1B, RAB23, RAB27B, RAB29, RAB33A, RAB36,
RAB38, RAB3D, RAB3GAP2, RABGGTA, RABIF, RAC2, RAD18, RAD21L1, RAD51AP2, RAD51C, RAD9B, RADX, RAE1, RAET1E, RAET1L, RASD1, RASGRF1, RASGRP2, RASGRP3, RBL2, RBM5-AS1, RBM6, RBMS2, RBP1, RCAN2,
RCBTB2, RCN2, RDH13, RDM1, REEP2, REM2, RERG, RFX8, RFXAP, RGS16, RGS4, RHBDL2, RHCG, RHOBTB2, RHOJ, RIBC1, RIBC2, RILP, RIN2, RNASE8, RNASEH2C, RND1, RND2, RNF13, RNF138,
RNF145, RNF149, RNF182, RNF43, RNMT, RNPEP, ROBO4, ROS1, RPH3AL, RPL21P44, RPL22L1, RPL32, RPL37A, RPL3L, RPRM, RPUSD3, RRP1B, RSAD1, RSPH3, RSPO2, RTCB, RTL3, RTN1, RUBCNL, RUNX1-IT1,
RUNX2, RUSC1-AS1, RXFP3, RXFP4, S100A10, S1PR5, SAC3D1, SAMD15, SAMD9L, SATB2, SBK3, SCAMP3, SCAND1, SCAND3, SCARA5, SCARNA13, SCARNA16, SCIN, SCML1, SCP2, SCRN3, SCUBE3, SDC4P, SDSL, SEC14L2,
SEC62, SELENBP1, SELENOP, SEMA3B, SEPHS2, SERF2-C15ORF63, SERHL2, SERINC4, SERPINA1, SERPINA5, SERPINA6, SERPINB8, SERPINB9, SERPINB9P1, SERPINE3, SERPINF1, SERTAD4-AS1, SETBP1, SETD1A, SETD9, SEZ6, SFTA1P, SFXN3, SGK1, SGSM3,
SH2B2, SH2D3C, SH3BGR, SH3GL2, SH3RF2, SHH, SIGLEC1, SIGLEC15, SIPA1L1, SIRAL2, SIX3, SKA1, SKOR1, SLAMF9, SLC12A2-DT, SLC12A8, SLC12A9, SLC1A2, SLC22A31, SLC22A4, SLC25A18, SLC25A21, SLC25A23, SLC25A26, SLC25A34,
SLC25A35, SLC25A51, SLC29A4, SLC2A12, SLC33A2, SLC35B2, SLC35E3, SLC35E4, SLC38A1, SLC38A11, SLC38A4, SLC38A7, SLC39A2, SLC3A1, SLC41A3, SLC43A1, SLC45A4, SLC47A2, SLC4A11, SLC4A2, SLC51B, SLC61A1, SLC66A1LP, SLC6A20, SLC7A4,
SLC7A7, SLC7A8, SLC8A1, SLC9B1, SLC9B2, SLEAR, SLMAP, SLPI, SMAD5-AS1, SMAP1, SMAP2, SMARCD3, SMC1B, SMIM12, SMPDL3A, SMYD1, SNAI1, SNAPC5, SNORA10, SNORA17B, SNORA37, SNORA40, SNORA52, SNORA6, SNORA61,
SNORA71D, SNORA81, SNORA84, SNORD105, SNORD114-15, SNORD114-29, SNORD16, SNORD17, SNORD1A, SNORD21, SNORD24, SNORD29, SNORD30, SNORD32A, SNORD34, SNORD35A, SNORD36A, SNORD36B, SNORD36C, SNORD38A, SNORD42A, SNORD45B, SNORD49A, SNORD4A, SNORD51,
SNORD58C, SNORD72, SNORD78, SNORD79, SNORD96A, SNRNP70, SNRPB2, SNUPN, SNX16, SNX21, SNX32, SOCS2, SOWAHB, SOX4, SP100, SP7, SPAG4, SPAG5, SPAG5-AS1, SPATA12, SPATA6L, SPATC1L, SPEF1, SPEG, SPINT2,
SPMIP3, SPOCK2, SPOCK3, SPP1, SPRED3, SPTSSB, SRA1, SREK1IP1, SRGAP3, SRGN, SRP19, SRSF8, SSMEM1, ST20-AS1, ST6GALNAC5, ST6GALNAC6, STAC3, STAMBP, STAP2, STARD10, STARD8, STEAP1B, STEAP4, STK32A, STK38,
STMND1, STOX2, STPG2, STRADA, STYXL2, SUCLG1, SULF1, SULF2, SULT1A2, SUMF1, SUSD2, SVEP1, SVOP, SYNPO, SYT12, SYT17, SYT6, SYTL1, TACR3, TAF13, TAGLN3, TAPBPL, TAS1R1, TAS1R3, TATDN2,
TAX1BP1, TBC1D12, TBC1D15, TBCEL, TBKBP1, TBL1Y, TCEAL1, TCF24, TCHP, TCIM, TCOF1, TDRKH, TEF, TEK, TEKT3, TENT2, TEX14, TFPI2, TGOLN2, THAP3, THBS2, THY1, TIFA, TIMM21, TIRAP,
TJP1, TLCD5, TLE2, TLL1, TLL2, TLN2, TLR1, TLR3, TLR5, TM2D1, TM4SF18, TM4SF19, TM4SF19-DYNLT2B, TMCO4, TMCO6, TMEM106A, TMEM106C, TMEM107, TMEM123, TMEM131L, TMEM132A, TMEM140, TMEM143, TMEM14A, TMEM154,
TMEM170B, TMEM182, TMEM198, TMEM209, TMEM217, TMEM222, TMEM231, TMEM233, TMEM242, TMEM244, TMEM255B, TMEM272, TMEM37, TMEM40, TMEM71, TMEM74, TMEM86A, TMOD2, TMPO, TMSB15A, TMT1B, TNFAIP2, TNFAIP6, TNFRSF10A, TNFRSF10A-DT,
TNFRSF12A, TNFRSF14, TNFSF13, TNFSF18, TNNC1, TNNC2, TOB1, TOM1, TOMM20, TOMM20L, TOR1AIP2, TOR2A, TP53, TP53I3, TP53TG1, TP63, TPI1, TPM3, TPP1, TRABD2A, TRAF1, TRAF5, TRAPPC12, TRAPPC9, TRDMT1,
TRIB3, TRIM2, TRIM3, TRIM59, TRIM6-TRIM34, TRIM63, TRIM68, TRIM9, TRIOBP, TRMT61A, TRPA1, TRPM4, TRPV3, TSC1, TSEN15, TSLP, TSPAN1, TSPAN10, TSPAN19, TSPAN33, TSSC4, TSSK6, TTC23L, TTC27, TTC39C,
TTF1, TTLL11, TTLL13, TTLL3, TTLL6, TTN, TUBB1, TUG1, TUSC1, TXLNA, TXNDC15, TXNRD1, TXNRD3, TYSND1, TYW2, UBA5, UBE2D2, UBE2D4, UBL3, UBTD1, UBXN1, UCP1, UMODL1-AS1, UNC119B, UNC45B,
UPK3B, UPRT, UQCC2, URGCP, USB1, USP16, UTRN, VAMP2, VCAM1, VDAC2, VESTAR, VGF, VGLL4, VNN1, VPS35L, VTN, VTRNA1-1, VTRNA1-2, VWA3A, VWA5A, WASH2P, WASHC3, WDR17, WDR18, WDR19,
WDR36, WDR41, WDR73, WDR87, WDR93, WFDC1, WFIKKN2, WHAMM, WIZ, WNT10B, WWTR1, XKR8, XPNPEP2, XPR1, YEATS4, YIPF4, YTHDF2, ZBBX, ZBED10P, ZBED6, ZBP1, ZBTB14, ZBTB47, ZBTB8A, ZBTB8B,
ZC2HC1C, ZC3H10, ZC3H12D, ZC4H2, ZCCHC14, ZDHHC1, ZDHHC15, ZEB2-AS1, ZFAT-AS1, ZFP36L1, ZFP37, ZFYVE19, ZFYVE27, ZKSCAN1, ZMYM3, ZMYND10, ZMYND12, ZNF106, ZNF138, ZNF17, ZNF217, ZNF219, ZNF280A, ZNF280B, ZNF283,
ZNF284, ZNF415, ZNF441, ZNF473CR, ZNF518A, ZNF532, ZNF563, ZNF589, ZNF608, ZNF653, ZNF688, ZNF69, ZNF704, ZNF747, ZNF774, ZNF777, ZNF815P, ZNF823, ZNF83, ZNF875, ZNF878, ZSCAN16, ZSCAN21, ZSCAN29, ZSWIM2
